microRNA set: response to organic cyclic compound (GO:0014070)
Species: Mus musculus
Database: miEAA, GO Annotations indirect mature

microRNAs (96):
- mmu-miR-466e-5p
- mmu-miR-511-3p
- mmu-miR-669m-5p
- mmu-miR-26a-5p
- mmu-miR-466d-5p
- mmu-miR-335-3p
- mmu-miR-466l-5p
- mmu-miR-466o-3p
- mmu-miR-497a-5p
- mmu-miR-425-5p
- mmu-miR-141-3p
- mmu-miR-760-5p
- mmu-miR-449a-5p
- mmu-miR-344d-3p
- mmu-miR-298-5p
- mmu-miR-466n-3p
- mmu-miR-340-5p
- mmu-miR-3062-5p
- mmu-miR-493-3p
- mmu-miR-669b-5p
- mmu-miR-153-3p
- mmu-miR-448-3p
- mmu-miR-17-5p
- mmu-miR-466l-3p
- mmu-miR-669i
- mmu-miR-150-5p
- mmu-miR-758-3p
- mmu-miR-216b-5p
- mmu-miR-709
- mmu-miR-297b-3p
- mmu-miR-3089-5p
- mmu-miR-377-3p
- mmu-miR-466e-3p
- mmu-miR-375-3p
- mmu-miR-146b-5p
- mmu-miR-1264-3p
- mmu-miR-7b-5p
- mmu-miR-1195
- mmu-miR-429-3p
- mmu-miR-137-3p
- mmu-miR-181a-5p
- mmu-miR-466p-5p
- mmu-miR-690
- mmu-miR-210-3p
- mmu-miR-19b-3p
- mmu-miR-16-5p
- mmu-miR-466k
- mmu-miR-342-3p
- mmu-miR-1b-5p
- mmu-miR-3105-3p
- mmu-miR-466i-3p
- mmu-miR-503-5p
- mmu-miR-122-5p
- mmu-miR-466h-5p
- mmu-miR-1198-5p
- mmu-miR-466d-3p
- mmu-miR-301b-3p
- mmu-miR-344e-3p
- mmu-miR-34a-5p
- mmu-miR-467g
- mmu-miR-15a-5p
- mmu-miR-1199-5p
- mmu-miR-466f-3p
- mmu-miR-615-5p
- mmu-miR-5135
- mmu-miR-466m-3p
- mmu-miR-133a-3p
- mmu-miR-34b-5p
- mmu-miR-24-3p
- mmu-miR-466a-3p
- mmu-miR-9-5p
- mmu-miR-669m-3p
- mmu-miR-329-3p
- mmu-miR-1187
- mmu-miR-669j
- mmu-miR-204-5p
- mmu-miR-200a-3p
- mmu-miR-466i-5p
- mmu-miR-466m-5p
- mmu-miR-362-3p
- mmu-miR-1904
- mmu-miR-466j
- mmu-miR-125b-5p
- mmu-miR-590-3p
- mmu-miR-451a
- mmu-miR-410-3p
- mmu-miR-223-3p
- mmu-miR-466a-5p
- mmu-miR-3076-5p
- mmu-miR-195a-5p
- mmu-miR-124-3p
- mmu-miR-3098-3p
- mmu-miR-30e-5p
- mmu-miR-1896
- mmu-miR-654-3p
- mmu-miR-466n-5p
